microRNA set: sister chromatid cohesion
Species: Homo sapiens
Database: miEAA, miRPathDB GO Biological process mature

microRNAs (15):
hsa-miR-615-3p, hsa-miR-21-5p, hsa-miR-885-5p, hsa-let-7b-5p, hsa-miR-141-3p, hsa-miR-215-5p, hsa-miR-100-5p, hsa-miR-200a-3p, hsa-miR-34b-5p, hsa-miR-342-5p, hsa-miR-34a-5p, hsa-miR-192-5p, hsa-miR-1911-5p, hsa-miR-92a-1-5p, hsa-miR-193b-3p
